ARNTL2 (basic helix-loop-helix ARNT like 2)
Homo sapiens, ChEA3, Enrichr query co-occurrence library

Content: the 300 genes that most often appear with the factor in gene lists submitted for enrichment analysis

Co-occurring genes (299):
AURKB, PXDN, SERPINB8, RRM2, BHLHE40, NCOA3, CXCL10, HOOK2, FOSL1, THBS1, SERPINE1, ANLN, CD44, SLC7A11, MKI67, TPX2, EGR1, PHLDA1, PMAIP1, FANCA, PLAU, TOP2A, DDR2, DUSP5, CEP55,
PLAUR, ANXA1, PRC1, CNTN1, CENPF, ECT2, CCNB1, MELK, ASPM, CDC6, DUSP4, DUSP6, SLC7A5, PTGS2, CDK1, ITGA2, DLGAP5, KIF11, HMMR, TNC, CCNA2, CHEK2, LRIG1, LAMC2, NCAPG,
CXCL8, PCDHB16, LOXL2, BIRC5, CD274, EMP1, FOXM1, DTL, CCN1, SERPINE2, BIRC3, KIF14, INHBA, CENPE, NT5E, JUN, CDC20, ADM, ANXA3, TRAF3, BUB1, FHL2, FOS, TTK, CLDN1,
ITGA6, LRP8, TGFBI, UPP1, ARL4C, MICAL2, KIF23, KIF2C, AURKA, TNFAIP3, MCM10, TGM2, NETO2, DLEC1, TINAGL1, E2F7, LMNB1, FADS1, NIBAN1, BCAT1, ATF3, CCL2, ADAM19, VCAN, MYBL2,
MT2A, PBK, HOOK1, LIF, POLR1G, SHCBP1, ENC1, COL4A1, CCN2, NFE2L3, OSMR, JAG1, PKN1, MET, CSTB, TNFRSF12A, PTP4A3, NUF2, STAT1, KNL1, PRNP, CDKN3, MYC, TK1, COL1A1,
TRIP13, HBEGF, IL1B, NUSAP1, IER3, TNFRSF21, EPHA2, ETS1, CPA4, CKS2, CRIM1, ID1, CXXC1, NDC80, VSIG2, UBE2T, ABCA1, SOCS3, FST, CELSR1, IFI44, FSCN1, IFIT3, EXO1, CLU,
BUB1B, DHX8, CCNB2, CXCL1, PLK2, CKAP2L, KLF4, CDCP1, KYNU, FGFR1, KIF4A, DEPDC1B, GPAT3, UHRF1, HMGA2, IGFBP3, CDKN1A, UBE2C, CTSC, HELLS, SGK1, GDF15, MAD2L1, PRDM1, WNT5A,
IL7R, ICAM1, DDIT4, IRF1, NELL2, FLNB, TIMP1, GINS1, LMO7, CLSPN, HJURP, PTTG1, IFITM3, PLAT, PMEPA1, NAV2, DUSP12, KIF20A, NRP1, OAS3, DPYSL2, BASP1, LAMB3, CCND1, COL4A2,
AKAP12, SPHK1, ADAMTS1, NEK2, HMOX1, CHST11, GBP2, MELTF, CAV1, HMGA1, FN1, LTBP1, LDLR, NCAPH, FABP5P1, MCM7, CD109, ZWINT, ETS2, KPNA2, CD55, PLK1, DRAM1, PSAT1, PTX3,
E2F8, NABP1, PLOD2, VEGFA, SACK1D, COL5A1, CDH15, EGFR, COTL1, ITGA3, CDC25A, DEPDC1, CDCA8, MYOF, STIL, HPSE, BRCA1, GPRC5A, PRKCSH, TPBG, MCM4, SDC4, CDK6, RGS2, KIF15,
POPDC1, AHR, GJB2, MGLL, ALDH1A3, ARHGAP11A, CDC45, IL6, COL12A1, MCM6, SERPINB2, AXL, CDCA7, SEMA7A, MRPL36, TNFAIP2, SEMA3A, KLF5, KLF6, STRIP2, TNFAIP6, UBASH3B, EGR2, CDCA2, PDPK1,
SLC7A1, NUAK1, SQOR, EREG, ANGPTL4, STEAP1, CCND2, ID2, CDCA5, PLPPR3, TGFB2, SEMA3C, CADPS2, SOCS2, OSBPL3, G0S2, TM4SF1, TPM1, DIAPH3, SLCO4A1, MYBL1, S100A9, LPAR1, EZH2
